Relations of Homo sapiens LRCH2 in curated interaction databases, through Pathway Commons

LRCH2 interacts with ACTC1 (BioGRID) [PMID 30890647]; ARPC3 (IntAct/BioGRID) [PMID 26186194, 28514442, 33961781]; BICD2 (BioGRID) [PMID 28718761]; BPNT1 (IntAct/BioGRID) [PMID 28514442]; C6orf141 (IntAct/BioGRID) [PMID 28514442, 33961781]; CALM1 (BioGRID) [PMID 35271311]; CALM2 (BioGRID) [PMID 35271311]; CALM3 (BioGRID) [PMID 35271311]; CALML3 (BioGRID) [PMID 33961781]; CAPZB (BioGRID) [PMID 35271311]; CARD8 (IntAct/BioGRID) [PMID 28514442, 33961781]; CBY1 (IntAct/BioGRID) [PMID 27173435]; CCNF (BioGRID) [PMID 36114006]; CCT8L2 (BioGRID) [PMID 33961781]; CDC42 (BioGRID) [PMID 31871319]; CEP250 (BioGRID) [PMID 23443559]; CFTR (IntAct) [PMID 36012204]; COPS5 (IntAct/BioGRID) [PMID 18850735, 21145461]; CRLF3 (IntAct/BioGRID) [PMID 24255178]; CSAG1 (IntAct) [PMID 32761762]; CSAG2 (IntAct) [PMID 32761762]; CSAG3 (IntAct) [PMID 32761762]; DAPK1 (IntAct/BioGRID) [PMID 32707033]; DCAF7 (IntAct/BioGRID) [PMID 27173435]; DOCK2 (BioGRID) [PMID 32203420].
LRCH2 interacts with DOCK5 (IntAct/BioGRID) [PMID 28514442]; DOCK6 (BioGRID) [PMID 32203420]; DOCK7 (IntAct/BioGRID) [PMID 24255178, 32203420, 35271311]; DOCK8 (IntAct/BioGRID) [PMID 24255178, 28514442, 32203420, 33961781]; EGLN3 (IntAct/BioGRID) [PMID 26972000]; FBXW11 (BioGRID) [PMID 25515538]; FEM1A (BioGRID) [PMID 33961781]; GABRA1 (BioGRID) [PMID 36030824]; GSK3A (BioGRID) [PMID 36779422]; GSK3B (BioGRID) [PMID 36779422]; H2BC20P (IntAct/BioGRID) [PMID 30021884]; H2BC9 (IntAct/BioGRID) [PMID 30021884]; HSPA1A (BioGRID) [PMID 33961781]; HSPA1B (BioGRID) [PMID 33961781]; HSPA2 (BioGRID) [PMID 33961781]; HSPA7 (BioGRID) [PMID 33961781]; IMMP1L (IntAct/BioGRID) [PMID 31617661]; ISM2 (BioGRID) [PMID 33961781]; KCNK3 (IntAct) [PMID 36012204]; LRCH1 (BioGRID) [PMID 33961781]; LRCH3 (IntAct/BioGRID) [PMID 24255178, 28514442, 33961781]; MIF (BioGRID) [PMID 35271311]; MOB1A (IntAct/BioGRID) [PMID 24255178, 37536630]; MOB1B (IntAct/BioGRID) [PMID 24255178, 28514442, 33961781, 37536630]; MYO6 (IntAct/BioGRID) [PMID 29467281].
LRCH2 interacts with NPRL2 (IntAct/BioGRID) [PMID 28514442, 33961781]; PLEKHA4 (BioGRID) [PMID 31091453]; PRKN (BioGRID) [PMID 35256949, 35509820]; PRNP (BioGRID) [PMID 36543142]; PSME1 (BioGRID) [PMID 33961781]; QKI (BioGRID) [PMID 33961781]; RASSF10 (IntAct/BioGRID) [PMID 24366813]; RCCD1 (BioGRID) [PMID 33961781]; RND3 (BioGRID) [PMID 31871319]; RPAP2 (BioGRID) [PMID 17643375]; RPAP3 (BioGRID) [PMID 17643375]; S100P (BioGRID) [PMID 33961781]; SIRT6 (BioGRID) [PMID 34244565]; SKP2 (IntAct/BioGRID) [PMID 28514442, 33961781]; TENT5A (BioGRID) [PMID 33961781]; TEX11 (IntAct/BioGRID) [PMID 32296183]; TGM4 (BioGRID) [PMID 33961781]; TRIM67 (BioGRID) [PMID 36215168]; TULP3 (BioGRID) [PMID 33187986]; USP14 (BioGRID) [PMID 30425250]; VPS33A (BioGRID) [PMID 29778605]; YWHAH (IntAct/BioGRID) [PMID 28514442, 33961781].